EPB41L4A
Homo sapiens, miEAA, NPInter mature

microRNAs (41):
- hsa-miR-1245a
- hsa-miR-1260a
- hsa-miR-1260b
- hsa-miR-128-3p
- hsa-miR-1285-3p
- hsa-miR-129-5p
- hsa-miR-1301-3p
- hsa-miR-136-3p
- hsa-miR-138-2-3p
- hsa-miR-139-3p
- hsa-miR-183-3p
- hsa-miR-1910-5p
- hsa-miR-196b-3p
- hsa-miR-216a-3p
- hsa-miR-218-1-3p
- hsa-miR-25-3p
- hsa-miR-27a-3p
- hsa-miR-27b-3p
- hsa-miR-3156-5p
- hsa-miR-3163
- hsa-miR-32-3p
- hsa-miR-363-3p
- hsa-miR-367-3p
- hsa-miR-3681-3p
- hsa-miR-384
- hsa-miR-4264
- hsa-miR-4305
- hsa-miR-455-3p
- hsa-miR-491-3p
- hsa-miR-548k
- hsa-miR-548n
- hsa-miR-589-3p
- hsa-miR-612
- hsa-miR-622
- hsa-miR-624-3p
- hsa-miR-628-3p
- hsa-miR-6884-5p
- hsa-miR-877-3p
- hsa-miR-9-5p
- hsa-miR-92a-1-5p
- hsa-miR-92b-3p
